Organism: Homo sapiens
Source: GenCC gene-disease validity submissions

Genes (1):
- TTN (titin): supportive (autosomal recessive, Orphanet) PMID:26581302

Disease: childhood-onset progressive contractures-limb-girdle weakness-muscle dystrophy syndrome
Identifier: MONDO:0018759
